Organism: Homo sapiens
Source: Probes & Drugs

Targets (5):
- ATM (ATM serine/threonine kinase): biochemical pActivity 7.87; cellular pActivity 7.34
- KCNH2 (potassium voltage-gated channel subfamily H member 2): biochemical pActivity 5.35
- MTOR (mechanistic target of rapamycin kinase): biochemical pActivity 5.54
- PIK3CA (phosphatidylinositol-4,5-bisphosphate 3-kinase catalytic subunit alpha): biochemical pActivity 5.68
- PRKDC (protein kinase, DNA-activated, catalytic subunit): biochemical pActivity 6.19

Compound: AZ31
